GO term: malate transmembrane transporter activity
Species: Gallus gallus
Database: Gene Ontology annotations
Description: Enables the transfer of malate from one side of a membrane to the other. Malate is a chiral hydroxydicarboxylic acid, hydroxybutanedioic acid. The (+) enantiomer is an important intermediate in metabolism as a component of both the TCA cycle and the glyoxylate cycle.
Identifier: GO:0015140
Parent terms: is a C4-dicarboxylate transmembrane transporter activity
Aspect: molecular function
Evidence codes: IBA biological aspect of ancestor

Genes annotated directly (1):
- SLC25A10 (solute carrier family 25 member 10): enables, IBA
